Organism: Sus scrofa
Source: Gene Ontology annotations
Aspect: biological process
Evidence codes: IEA electronic annotation; ISS sequence or structural similarity

Genes annotated directly (3):
- MEF2C (myocyte enhancer factor 2C): involved in, ISS
- ADAM17 (ADAM metallopeptidase domain 17): involved in, IEA
- KLHL6 (kelch like family member 6): involved in, IEA

GO term: germinal center formation
The process in which germinal centers form. A germinal center is a specialized microenvironment formed when activated B cells enter lymphoid follicles. Germinal centers are the foci for B cell proliferation and somatic hypermutation.
Identifier: GO:0002467
Parent terms: is a adaptive immune response based on somatic recombination of immune receptors built from immunoglobulin superfamily domains; is a anatomical structure formation involved in morphogenesis
